Organism: Bos taurus
Source: Gene Ontology annotations
Aspect: molecular function
Evidence codes: EXP inferred from experiment; IBA biological aspect of ancestor; IEA electronic annotation; ISS sequence or structural similarity

Genes annotated directly (1):
- GLCE (glucuronic acid epimerase): enables, EXP PMID:10727403; IEA; ISS; IBA; 1 more

GO term: heparosan-N-sulfate-glucuronate 5-epimerase activity
Catalysis of the reaction: (heparosan-N-sulfate)(n) = (heparan-N-sulfate)(n). Converts D-glucosyluronate residues to L-iduronate residues.
Identifier: GO:0047464
Synonyms: heparosan-N-sulphate-glucuronate 5-epimerase activity
Parent terms: is a racemase and epimerase activity, acting on carbohydrates and derivatives
